# plasmacytoid dendritic cell antigen processing and presentation

Organism: Mus musculus
Source: Gene Ontology annotations
Aspect: biological process
Evidence codes: ISO sequence orthology; ISS sequence or structural similarity

The process in which a plasmacytoid dendritic cell expresses antigen (peptide or lipid) on its cell surface in association with an MHC protein complex.

Genes annotated directly (4):
- Clec4a1 (C-type lectin domain family 4, member a1): involved in, ISO
- Clec4a2 (C-type lectin domain family 4, member a2): involved in, ISS; ISO
- Clec4a3 (C-type lectin domain family 4, member a3): involved in, ISO
- Clec4a4 (C-type lectin domain family 4, member a4): involved in, ISO

Identifier: GO:0002470
Parent terms: is a dendritic cell antigen processing and presentation
